Gene list: alcohol
Organism: Homo sapiens
Source: Harmonizome dataset GAD Gene-Disease Associations
Set type: disease
Association: gene-disease associations curated from genetic association studies
Measurement: genetic association by data aggregation from genome-wide association and other genetic association studies
A compound in which a hydroxy group, -OH, is attached to a saturated carbon atom. (Chemical Entities of Biological Interest Ontology, CHEBI_30879)

Genes (65):
- GABRR2 (gamma-aminobutyric acid type A receptor subunit rho2)
- GCLC (glutamate-cysteine ligase catalytic subunit)
- CHRNB3 (cholinergic receptor nicotinic beta 3 subunit)
- ALDH2 (aldehyde dehydrogenase 2 family member)
- CHRNA6 (cholinergic receptor nicotinic alpha 6 subunit)
- HFE (homeostatic iron regulator)
- SLC6A4 (solute carrier family 6 member 4)
- COMT (catechol-O-methyltransferase)
- CYP2E1 (cytochrome P450 family 2 subfamily E member 1)
- TFAP2B (transcription factor AP-2 beta)
- MAOA (monoamine oxidase A)
- LIPC (lipase C, hepatic type)
- ANKK1 (ankyrin repeat and kinase domain containing 1)
- PPARGC1A (PPARG coactivator 1 alpha)
- CHRNA4 (cholinergic receptor nicotinic alpha 4 subunit)
- AR (androgen receptor)
- NCAM1 (neural cell adhesion molecule 1)
- ADH1C (alcohol dehydrogenase 1C (class I), gamma polypeptide)
- PRSS1 (serine protease 1)
- PPARA (peroxisome proliferator activated receptor alpha)
- GABRR1 (gamma-aminobutyric acid type A receptor subunit rho1)
- IL1A (interleukin 1 alpha)
- TTC12 (tetratricopeptide repeat domain 12)
- BDNF (brain derived neurotrophic factor)
- MIF (macrophage migration inhibitory factor)
- ALDH1A1 (aldehyde dehydrogenase 1 family member A1)
- MT-ND2 (mitochondrially encoded NADH dehydrogenase 2)
- MTHFR (methylenetetrahydrofolate reductase)
- GABRG1 (gamma-aminobutyric acid type A receptor subunit gamma1)
- OPRM1 (opioid receptor mu 1)
- SLC6A3 (solute carrier family 6 member 3)
- PNMT (phenylethanolamine N-methyltransferase)
- SPINK1 (serine peptidase inhibitor Kazal type 1)
- ADH1A (alcohol dehydrogenase 1A (class I), alpha polypeptide)
- CFTR (CF transmembrane conductance regulator)
- PEMT (phosphatidylethanolamine N-methyltransferase)
- CHRNA3 (cholinergic receptor nicotinic alpha 3 subunit)
- LPL (lipoprotein lipase)
- PNPLA3 (patatin like domain 3, 1-acylglycerol-3-phosphate O-acyltransferase)
- SOD2 (superoxide dismutase 2)
- NPY (neuropeptide Y)
- HMOX1 (heme oxygenase 1)
- GABRA2 (gamma-aminobutyric acid type A receptor subunit alpha2)
- GAD2 (glutamate decarboxylase 2)
- GAD1 (glutamate decarboxylase 1)
- IL1B (interleukin 1 beta)
- CETP (cholesteryl ester transfer protein)
- FABP2 (fatty acid binding protein 2)
- ADH4 (alcohol dehydrogenase 4 (class II), pi polypeptide)
- NR1I2 (nuclear receptor subfamily 1 group I member 2)
- CHRNB2 (cholinergic receptor nicotinic beta 2 subunit)
- MTTP (microsomal triglyceride transfer protein)
- NAT2 (N-acetyltransferase 2)
- IL1RN (interleukin 1 receptor antagonist)
- NOS2 (nitric oxide synthase 2)
- PPARG (peroxisome proliferator activated receptor gamma)
- GATAD2A (GATA zinc finger domain containing 2A)
- CRHR1 (corticotropin releasing hormone receptor 1)
- GSTT1 (glutathione S-transferase theta 1)
- DRD2 (dopamine receptor D2)
- PIK3R1 (phosphoinositide-3-kinase regulatory subunit 1)
- NQO1 (NAD(P)H quinone dehydrogenase 1)
- DRD4 (dopamine receptor D4)
- ADH1B (alcohol dehydrogenase 1B (class I), beta polypeptide)
- GSTM1 (glutathione S-transferase mu 1)
